Cachexia
Mus musculus, Rat Genome Database disease ontology annotations

General ill health, malnutrition, and weight loss, usually associated with chronic disease.

Identifier: DOID:9007346
Parent terms: is a Emaciation
Evidence codes: IEP expression pattern; IMP mutant phenotype; ISO sequence orthology

Genes annotated directly (36):
- Atp2a1 (ATPase, Ca++ transporting, cardiac muscle, fast twitch 1): ISO PMID:23200745
- Atp2a2 (ATPase, Ca++ transporting, cardiac muscle, slow twitch 2): ISO PMID:23200745
- Azgp1 (alpha-2-glycoprotein 1, zinc): ISO PMID:21245862
- Bard1 (BRCA1 associated RING domain 1): ISO PMID:16685375
- Cd27 (CD27 antigen): ISO from CTD PMID:17878525
- Cdh6 (cadherin 6): ISO from CTD PMID:17878525
- Cebpb (CCAAT/enhancer binding protein beta): treatment, IEP PMID:27122162
- Coq7 (demethyl-Q 7): susceptibility, IMP PMID:23166727
- Cxcl15 (C-X-C motif chemokine ligand 15): ISO from CTD PMID:17878525
- Ddx42 (DEAD box helicase 42): IEP PMID:14718385; ISO PMID:14718385
- Gdf15 (growth differentiation factor 15): ISO from CTD PMID:30782979
- Ghrl (ghrelin): ISO PMID:12576449; ISO from CTD PMID:17347304
- Igf1 (insulin-like growth factor 1): ISO from CTD PMID:30782979
- Il1b (interleukin 1 beta): ISO PMID:15005009
- Il1rn (interleukin 1 receptor antagonist): ISO PMID:15005009
- Il6 (interleukin 6): ISO from CTD PMID:17878525; ISO PMID:9110147
- Jak2 (Janus kinase 2): treatment, IEP PMID:28489606
- Lpin1 (lipin 1): ISO PMID:14718385
- Lta (lymphotoxin A): susceptibility, ISO PMID:18953879
- Map3k7 (mitogen-activated protein kinase kinase kinase 7): treatment, ISO PMID:30554141
- Mc4r (melanocortin 4 receptor): IMP PMID:20371568
- Mefv (Mediterranean fever): ISO from ClinVar PMID:10090880
- Mstn (myostatin): ISO PMID:18578694
- Myd88 (myeloid differentiation primary response gene 88): ameliorates, IMP PMID:31138662
- Nalcn (sodium leak channel, non-selective): ISO from ClinVar PMID:26923739
- Parl (presenilin associated, rhomboid-like): IMP PMID:16839884
- Ppara (peroxisome proliferator activated receptor alpha): ISO PMID:17459894
- Ptgs2 (prostaglandin-endoperoxide synthase 2): ISO from CTD PMID:17878525
- Pthlh (parathyroid hormone-like peptide): ISO from CTD PMID:17878525
- Slc25a4 (solute carrier family 25 (mitochondrial carrier, adenine nucleotide translocator), member 4): ISO PMID:23200745
- Tfam (transcription factor A, mitochondrial): ISO PMID:17459894
- Tgfb1 (transforming growth factor, beta 1): ISO PMID:2054795
- Tnf (tumor necrosis factor): ISO PMID:16077938; ISO from CTD PMID:17878525
- Tnfrsf1a (tumor necrosis factor receptor superfamily, member 1a): ISO PMID:16077938; ISO from CTD PMID:18801959
- Tymp (thymidine phosphorylase): ISO from ClinVar PMID:15781193
- Zfp36 (zinc finger protein 36): ISO from CTD PMID:12756304
